Set: positive regulation of microtubule polymerization
Species: Homo sapiens
Database: Harmonizome dataset GO Biological Process Annotations 2023
Description: Any process that activates or increases the frequency, rate or extent of microtubule polymerization. (Gene Ontology, GO_0031116)
Link: http://amigo.geneontology.org/amigo/term/GO_0031116
Set type: biological process
Association: gene-biological process associations from curated gene annotations
Measurement: association by literature curation

Genes (30):
- CAV3 (caveolin 3)
- NAV3 (neuron navigator 3)
- ANKRD53 (ankyrin repeat domain 53)
- AKAP9 (A-kinase anchoring protein 9)
- HSPA1B (heat shock protein family A (Hsp70) member 1B)
- MAPRE1 (microtubule associated protein RP/EB family member 1)
- MECP2 (methyl-CpG binding protein 2)
- CDK5RAP2 (CDK5 regulatory subunit associated protein 2)
- PDE4DIP (phosphodiesterase 4D interacting protein)
- CLIP1 (CAP-Gly domain containing linker protein 1)
- PAK1 (p21 (RAC1) activated kinase 1)
- NUMA1 (nuclear mitotic apparatus protein 1)
- PSRC1 (proline and serine rich coiled-coil 1)
- CDK5R1 (cyclin dependent kinase 5 regulatory subunit 1)
- HSPA1A (heat shock protein family A (Hsp70) member 1A)
- MET (MET proto-oncogene, receptor tyrosine kinase)
- CKAP5 (cytoskeleton associated protein 5)
- ARL2 (ARF like GTPase 2)
- FES (FES proto-oncogene, tyrosine kinase)
- GIT1 (GIT ArfGAP 1)
- MAPT (microtubule associated protein tau)
- SLAIN1 (SLAIN family member 1)
- TOGARAM1 (TOG array regulator of axonemal microtubules 1)
- RPS3 (ribosomal protein S3)
- RAC1 (Rac family small GTPase 1)
- SLAIN2 (SLAIN family member 2)
- DRG1 (developmentally regulated GTP binding protein 1)
- DCTN1 (dynactin subunit 1)
- CLASP1 (cytoplasmic linker associated protein 1)
- OCLN (occludin)
